Organism: Homo sapiens
Source: miEAA, GO Annotations indirect mature

microRNAs (160):
hsa-miR-100-5p, hsa-miR-103a-3p, hsa-miR-10a-5p, hsa-miR-1199-5p, hsa-miR-1203, hsa-miR-1224-5p, hsa-miR-1226-5p, hsa-miR-124-3p, hsa-miR-1255a, hsa-miR-1255b-5p, hsa-miR-125a-3p, hsa-miR-125a-5p, hsa-miR-1267, hsa-miR-129-5p, hsa-miR-1292-5p, hsa-miR-1293, hsa-miR-1304-5p, hsa-miR-130b-3p, hsa-miR-146b-3p, hsa-miR-151a-3p, hsa-miR-155-5p, hsa-miR-15a-5p, hsa-miR-15b-5p, hsa-miR-16-5p, hsa-miR-181a-5p,
hsa-miR-181b-5p, hsa-miR-181c-5p, hsa-miR-181d-5p, hsa-miR-186-5p, hsa-miR-18a-3p, hsa-miR-1910-5p, hsa-miR-1913, hsa-miR-1914-3p, hsa-miR-1914-5p, hsa-miR-192-5p, hsa-miR-195-5p, hsa-miR-19b-3p, hsa-miR-204-3p, hsa-miR-215-5p, hsa-miR-222-3p, hsa-miR-25-3p, hsa-miR-2861, hsa-miR-296-3p, hsa-miR-30a-5p, hsa-miR-30b-5p, hsa-miR-30c-5p, hsa-miR-30d-5p, hsa-miR-30e-5p, hsa-miR-3150b-3p, hsa-miR-3173-5p,
hsa-miR-3184-5p, hsa-miR-3187-3p, hsa-miR-3196, hsa-miR-3197, hsa-miR-323a-5p, hsa-miR-324-3p, hsa-miR-324-5p, hsa-miR-330-5p, hsa-miR-34a-5p, hsa-miR-363-5p, hsa-miR-3663-5p, hsa-miR-367-5p, hsa-miR-3672, hsa-miR-378a-3p, hsa-miR-378a-5p, hsa-miR-3926, hsa-miR-410-3p, hsa-miR-423-3p, hsa-miR-423-5p, hsa-miR-4292, hsa-miR-4294, hsa-miR-4423-5p, hsa-miR-4424, hsa-miR-4435, hsa-miR-4436b-3p,
hsa-miR-4468, hsa-miR-4471, hsa-miR-4483, hsa-miR-4487, hsa-miR-4505, hsa-miR-452-3p, hsa-miR-4524a-3p, hsa-miR-455-3p, hsa-miR-4632-5p, hsa-miR-4646-5p, hsa-miR-4649-3p, hsa-miR-4682, hsa-miR-4701-5p, hsa-miR-4707-3p, hsa-miR-4716-3p, hsa-miR-4723-5p, hsa-miR-4755-3p, hsa-miR-4784, hsa-miR-4797-5p, hsa-miR-485-5p, hsa-miR-495-3p, hsa-miR-5007-5p, hsa-miR-5194, hsa-miR-548s, hsa-miR-5688,
hsa-miR-5698, hsa-miR-5787, hsa-miR-588, hsa-miR-593-3p, hsa-miR-593-5p, hsa-miR-6075, hsa-miR-6131, hsa-miR-6134, hsa-miR-615-3p, hsa-miR-646, hsa-miR-6501-5p, hsa-miR-652-3p, hsa-miR-6722-5p, hsa-miR-6734-5p, hsa-miR-6735-5p, hsa-miR-6738-5p, hsa-miR-6745, hsa-miR-6746-3p, hsa-miR-6748-5p, hsa-miR-6750-3p, hsa-miR-6751-3p, hsa-miR-6756-5p, hsa-miR-6762-5p, hsa-miR-6765-5p, hsa-miR-6766-5p,
hsa-miR-6769a-5p, hsa-miR-6769b-5p, hsa-miR-6790-3p, hsa-miR-6791-5p, hsa-miR-6794-5p, hsa-miR-6799-3p, hsa-miR-6800-5p, hsa-miR-6807-5p, hsa-miR-6821-3p, hsa-miR-6834-5p, hsa-miR-6843-3p, hsa-miR-6845-5p, hsa-miR-6848-3p, hsa-miR-6864-3p, hsa-miR-6870-5p, hsa-miR-6879-5p, hsa-miR-6884-5p, hsa-miR-7111-5p, hsa-miR-7162-3p, hsa-miR-744-3p, hsa-miR-744-5p, hsa-miR-765, hsa-miR-769-5p, hsa-miR-7843-5p, hsa-miR-7854-3p,
hsa-miR-7976, hsa-miR-8055, hsa-miR-8059, hsa-miR-8077, hsa-miR-874-3p, hsa-miR-877-5p, hsa-miR-92b-5p, hsa-miR-93-3p, hsa-miR-93-5p, hsa-miR-99a-5p

microRNA set: mitotic centrosome separation (GO:0007100)
